Organism: Homo sapiens
Source: DIANA-TarBase v9 (part 4 of 4)

Targets supported by Microarrays (381):
TAF1L, SNCG, EVA1A, CDH12, STX10, JPH2, CYP4F12, COX6B2, WFDC3, LONRF3, CLSPN, FAP, PTGER2, RIDA, MSRB1, LRRC10B, NOG, INSL4, CYB5D2, NAPSA, IFI44, PRSS37, TMED6, RNF113A, HSH2D,
CSF2RA, BTK, GLB1L, PLEK2, CACHD1, MAP1LC3A, TMEM61, PGLYRP4, AKR1B10, POLD4, CHKB, B3GNT3, CHST8, NFKBID, SLC71A3P, SOD3, FBLN5, PCBD1, HDC, CDKN2A, TPST2, HIGD2A, PLAC1, OSBP2, MYL5,
SYCE2, KRT14, STAC3, TIGD3, PLGRKT, CST2, AOX1, DPH7, LGR6, SMR3B, GCM1, GHDC, EN1, TMEM187, CCNDBP1, SNRNP40, STING1, DMAC1, FCMR, AKIP1, AK1, BBOF1, CYSRT1, GNPTG, HSD3B7,
ERP27, WDR45, BIK, ZNF385C, SERPINB5, KCNJ5-AS1, MRPL2, C5orf46, ZBED11, GLUD2, PRR14, CENPT, COL4A6, DYNC2I2, CMBL, RAPGEF3, MFAP5, BPIFA2, COMTD1, ATP6AP1L, GLTPD2, SELENOO, SSNA1, HEY2, DCTN3,
IL20RB, ZNF571, SLC22A5, IL7R, ADIRF, CRB3, LHX9, MC2R, CD163L1, DIPK1A, VWA5A, TMEM158, TRPC4, CPNE7, RARRES2, NME8, TUBB6, UCHL1, RBP1, CRYBA1, IL32, CDKN2B, TNNT1, TYMP, OR51I1,
DHRS9, SCG5, DRAP1, STYXL1, RAB8A, ORAI1, TMEM156, ATP6V0C, CLIC3, KRTAP4-12, PSCA, CPNE9, PPDPF, NOSTRIN, MAPKAPK3, HRCT1, SSR4, TPD52L1, RABAC1, DSC3, CCL2, TNS4, MAP7D2, PROS1, H2AC8,
WDR5B, ADGRE2, RBM42, ZNF718, RCVRN, SH3BGRL3, PGCKA1, ZG16B, CSTF3, CXCL3, TBC1D10B, RPS27L, ZDHHC12, CLIC2, SDSL, CCDC184, ANKRD1, DAND5, PPP1R14B, FLT3, REX1BD, GPM6A, BCKDHB, NPR3, PRKG2,
TWIST2, HP, CCDC54, HOXC12, PROC, CALR, MIR1915HG, TSSK3, LIMS2, F8, PLAAT3, SPATA19, SYT2, S100A3, MAGEA11, IGFL1, GARIN5A, MORN2, HSBP1L1, TNFRSF25, TAL2, SLC25A51, TMEM219, RILP, MX2,
GSC, PSG4, TRIM29, GLRB, RELB, AGXT2, COL14A1, DECR1, RRAS, IL2RA, ZNF418, ALDH3A1, GSX1, CARD16, ARLN, TSPO, ASL, PDZD11, HACD4, TRAPPC5, STX1A, INSIG2, ZNF580, CD99, MSLN,
MEOX1, ALYREF, SLFN13, PSG2, CASQ2, PI3, TAFA2, COMMD1, SPACA9, C19orf33, CTRL, CRMP1, SLAMF6, ACTRT2, ACOT4, HIBADH, RASAL3, NEU1, SAXO5, VGLL1, LCN2, TRPT1, RGS19, LY6G5C, GATD3,
FGF17, PRR16, CHFR, C12orf56, CDA, DNAAF2, CDX4, SLC9A3-OT1, TAF12, STK32B, BBS12, COL5A3, IDO2, NHERF2, ACOX3, LOC730098, MT2A, SPMIP5, FAM186B, IZUMO4, MRPS34, ANKLE1, KRT16, PPIC, LRMDA,
SPHK1, ELP4, PIERCE1, S100A11, CHCHD10, DLX3, FHL3, SFR1, CD70, FANK1, NKX2-5, MINDY3, CITED4, TNFAIP6, TP53, TPM1, IFITM2, SRRM5, DERL3, CBR3, ARPC1A, TOPORS, STOM, RNF208, RSPO4,
BEST2, PKIG, CAPSL, ACYP1, PRDM13, DDAH2, CCL22, NT5C, FANCG, TIMP4, TAGLN2, CLTA, CD300LF, NSG2, MYL12A, PERM1, ABCB1, OST4, KANK1, SELENOW, PNMA6A, TRIM6, FKBP1A, NEXN, ATXN7L2,
IFI35, BRICD5, S100P, KRT9, GON7, NEURL1B, KCNK2, TULP1, CDC37L1, WASHC3, TBC1D19, PLA2G4F, INO80B, PKIB, TUSC1, DHRS1, PRIMA1, RIT1, TMEM88, NOX4, ABCD1, SIGIRR, TSPAN8, VTCN1, ODAD3,
TLX3, OXT, KANK4, TTC16, LYSET, FMC1, GPX3, GJA8, TMEM230, EBF1, DKKL1, ARPC4, BMP15, ZNF687-AS1, SLC39A11, SLC25A20, RAB3IL1, EEF1AKMT3, VEGFB, ATP12A, TTLL1, STAB2, CREB3, FOXC2, TSTD1,
IL6, GLRX, FOSB, BANK1, TJP2, WNT5B

Targets supported by Microarrays, PAR-CLIP (174):
ABCA7, ABHD15, ABHD8, ABTB2, ACTR1A, ADA, ADAM15, ADAMTS10, ADAMTS18, ADORA2B, AGPAT1, AKT1S1, ALDH1B1, ANOS1, ANXA1, ANXA4, APOLD1, APTX, AQP3, ARHGEF9, ATG16L1, ATP13A3, B4GALT1, BBLN, BNC2,
BOK, BRAT1, BRMS1, C11orf68, C1QL1, CA2, CALCOCO1, CALD1, CAVIN1, CCN1, CD274, CDC25C, CDC42EP1, CDC42EP3, CDK20, CDK9, CDX2, CFAP68, CFL1, CLTB, CNOT3, CTSC, CXCL1, CYP24A1, DEDD2,
DOC2B, DPP9, DSC2, EGLN3, EGR2, ERRFI1, ETHE1, ETV4, FAM110B, FAM50A, FAS, FBRS, FIG4, FLI1, FSCN1, GALT, GLIPR2, GPRIN1, GSTK1, GSTM4, HINT2, HMG20B, HOXC13, HOXC8, HTR1D,
IFITM3, IGFBP3, IL13RA1, INO80E, IRF2, ITGA3, ITGB1, JUP, KAZN, KCTD5, KIFC2, KYNU, LBH, LDOC1, LMNB2, LSM12, LSM2, LTA, LTBP2, LY6E, MAX, MCCC2, MEAK7, MELK, METRN,
MGLL, MID1IP1, MLF2, MST1R, MXD3, MYEOV, MYL9, NBL1, NCF2, NDUFA12, NONO, NPDC1, NRSN2, PCBP4, PCTP, PDGFB, PDLIM7, PDP1, PEF1, PLK1, PLPP3, PPL, PRKACA, PRR15, PRRX2,
PRSS23, PSD4, PSTPIP2, PTGR1, PTMS, PUDP, RAB11B, RAC2, RCL1, RHOF, RNF220, RNF38, RPP25, RTL8A, SACK1A, SASH3, SEC31B, SEMA3F, SEZ6L2, SF3A2, SFN, SLC22A4, SLC25A10, SLC27A3, SLC2A4RG,
SMUG1, SNAPC2, SORBS3, SP6, SPSB1, TBC1D5, TCP11L1, TFAP4, THTPA, TMEM102, TNFAIP2, TOMM22, TOMM5, TPM2, TSC22D4, TSLIG3C, UQCR10, WDR1, YKT6, ZNF211, ZNF428, ZNF524, ZNF581, ZNF91

Targets supported by Microarrays, PAR-CLIP, pSILAC (5):
CDKAL1, MRPS33, NOL6, SIGMAR1, SNAP23

Targets supported by Microarrays, PAR-CLIP, pSILAC, qCLASH (1):
SYNGR2

Targets supported by Microarrays, PAR-CLIP, qCLASH (7):
WBP2, NSMCE3, ARRDC4, ZYX, VASP, AGTRAP, CCDC86

Targets supported by Microarrays, pSILAC (1):
- SPR (sepiapterin reductase)

Targets supported by Microarrays, qCLASH (3):
GRHPR CCDC9B RGPD5

Targets supported by PAR-CLIP (1886):
SRSF6, NME1-NME2, RPL38, P3H2, RAB39A, CAST, NT5E, TGM7, MSMP, PSMC3, SLC25A23, NMU, UXT, CBX7, ZNF28, RASSF4, HTRA4, PPIL1, ZNF213, CCR5, FXR1, RPL6, GNG2, COMMD10, ENHO,
ZNF678, UBTD1, ZNF714, C5orf34, PER1, KCNN3, CLDN7, SIRAL1, PTPN22, POLDIP3, ECHDC1, SDF2L1, PABPN1, GOLGA8B, NUP42, ACAT2, TMEM154, ZNF2, ZNF519, ARL2, SNRPA, TRADD, PRPF4, ZC3H18, RCSD1,
HASPIN, TRIM22, FAM167A, ZNF559, TACSTD2, SIGLEC14, FLYWCH1, PRSS21, METTL13, TADA3, CHRM4, MICOS13, DONSON, TTLL3, AKAP19, RASSF8, TMEM80, DBNDD1, KRT81, ZNF224, TNK1, SHLD3, HRK, DDB2, UBE2F,
DYNC2LI1, CASP8AP2, DHX35, NR2E1, CDC42SE2, ZSWIM5, USP39, MRPS12, POR, LAMTOR2, NDUFS2, CLHC1, CYP51A1, ARSA, RCC1, ERO1B, TMEM260, CYREN, CCT3, JRK, FASTK, TMEM134, TSEN54, FAM86C1P, HMGN1,
S100A5, HAS3, TIGAR, LTO1, SNRPD3, UCKL1, LARP7, HSD17B8, BARHL1, ZNF394, GDF15, BORCS6, NCSTN, ZNF621, CABLES1, SEM1, WTIP, EYS, MKS1, TAF7, TRAF3, MTHFS, FRZB, CCNE1, MTHFD1L,
TBCEL, TMEM79, GABRQ, ERCC6L2, TCEANC2, ZNF808, BORA, GRAMD2A, TMEM170B, QPRT, CHRNA10, CLK3, DMKN, USP16, FN3KRP, PIK3C2A, DGAT2, YPEL1, JMJD1C, WNK4, NGRN, RNASEL, PRAME, SLC52A2, HRAS,
MECP2, TTK, IFNGR1, KDELR2, ZNF550, SCARB1, COL6A1, DZIP1L, NPM1, SLC35E2A, KCNQ4, FCER1G, SPG7, SURF6, PRKAB1, RPLP2, CD4, NXT2, CD22, KLLN, COX8A, MAGEA3, SLC37A4, LEO1, EIF2B4,
FBXO34, ATAD1, PSMB8, NSMF, ZNF268, CYC1, FGF18, ZFP69B, ADAT3, VSIG10, POLR3H, DACT3, SMC2, BACH1, GJB7, POLI, PNKD, SLC43A1, GCFC2, ZNF432, BLCAP, RNF229, FSHB, PIP4P1, ALKBH5,
ALDH7A1, TMPRSS3, COP1, KIAA1143, NSFL1C, GRIK2, SEC14L4, EXOSC8, ADGRF4, RAB14, ATOSA, FPGT, DNASE1, WSB2, UFC1, WDR37, GPAM, UPP1, MPC2, JPT1, CREBL2, PDCD6, CCDC43, CD80, PHPT1,
STMP1, FTSJ1, USP26, ADPRH, SLC25A17, MTAP, DUS3L, MAP4K1, NUDT4, SHLD2, RAC3, KLHL28, COX16, ZNF682, ZNF473, PPA1, MMAA, ANKRD46, SLC7A6OS, CDK2AP1, TSC22D3, ZMYND10, ARHGEF19, CEP57, SPEM2,
TCF3, EMC10, TMEM74, DDX11, TRIB3, METTL21A, TRIM68, ZNF816, GPR176, CKAP4, H3-3B, TMEM223, ACY3, ZNF780B, ZFP30, TCAIM, SLC9A5, TRIM4, MCAM, DDHD2, EME1, VCL, LAMTOR4, ZNF852, MAGEB2,
HOXA7, ANAPC5, B3GNT5, ZFPL1, MKLN1, CSTF2T, ZNF529, TRPC5OS, B3GALT5, PPM1J, MANSC1, H2BC7, LNX2, IFT43, XPNPEP1, SFXN3, RPA1, LYRM2, QSOX2, LSM4, NUDT5, HNRNPU, TMPO, DAP, MAPK11,
PDCD1, GTF2E1, MED31, RPS9, PDP2, SYK, ENTPD1, HSPA5, MED26, DAZAP1, PCLAF, PDE3B, NAPRT, CR2, PPP2R2D, LXN, GSTO1, TUT1, METTL27, ZNF429, NECTIN4, ZNF195, GGACT, HLA-DRB5, TMEM186,
CRAT, ZNF439, PPP1R3C, OGFOD3, B2M, LBHD1, COX7C, SMIM13, ALG1, RTTN, SELENOP, CSNK1G3, UTP11, GCSAM, ZNF33A, ARMC5, KCNG1, EXOC7, ZFP41, CHRM2, STAG2, KCTD19, ANKEF1, ZNF587B, ELP6,
TRMT6, AREL1, GINS4, FOXN4, GRK4, HIST1H3C, NKX1-2, AGBL5, ZNF513, PYM1, ACCS, VEPH1, TCF7L1, PLCH1, ZKSCAN3, APEX2, ZNF319, SH3YL1, ZNF544, CYP4F11, TTC7A, PCSK9, SMIM29, CHRND, SDCCAG8,
POLR3F, ABCF3, INPP5D, NKX6-1, PLD1, MFAP1, SHCBP1, PGBD2, TEPSIN, CHRNA7, SLC9B2, LIMS4, C1orf35, CPLX3, TERF2, KIF21A, ADCK2, APMAP, SQLE, CLDN2, MEGF6, MS4A14, LPCAT1, DDTL, ZBTB25,
DEAF1, CAPZA2, GM2A, SEMA3A, ARHGEF5, LIMD1, DNAJC7, APBA3, N4BP1, CUTA, KIFC1, SYNC, TTC22, MGST3, SMIM8, SLC25A28, ZNF17, RABEPK, FCGR2B, SHISAL1, NME1, ZBTB35, GINS3, CYTIP, TMEM126A,
IVD, ETV5, ANO9, FAM3A, NT5C3A, CASP8, TROAP, KCNC4, TRAPPC6B, ESF1, ZNF800, NBPF14, GCLM, SETD7, BEND7, SNX11, ABHD14A, CD79B, WBP1L, GABPB2, SLCO2A1, RPF2, SOD1, GNPDA2, ZNF676,
CD7, MINDY1, FANCC, PARP11, MRPL49, HS1BP3, BTD, MAP3K14, PARD6G, FOXD1, GPR20, MRPS30, CACTIN, TMEM38B, EFNB1, C19orf44, FIZ1, CSTPP1, TALDO1, PMM2, ABHD17B, IFI27L2, YIPF2, PACRGL, CUEDC1,
SLC22A31, CCDC117, IFNLR1, LIN9, ZNF813, SAMD9, SLC35F2, CDK5, CUTC, PHOSPHO1, MREG, CDH15, PALD1, LYPLAL1, BTN2A1, KMT2E, REM2, TBX21, COQ7, MRPL37, SNX9, BTF3L4, RERE, BLVRA, HNF4A,
NABP2, KDM5D, ZBTB40, PTPN6, DDX50, OR51B4, IFIT3, PPIB, GULP1, CRLF1, RND3, ZNF101, PITX2, CD74, MSL3, TMEM86A, LRRC8C, SLC35A5, SMOX, FKRP, KLRD1, MGST1, AK4, BTN3A2, DNAJA3,
CASP9, TMCO4, SLC25A25, TACR3, CYP2U1, CCNO, EAPP, RPL32, PRKCH, BLM, CLNS1A, FYTTD1, CCDC171, TUSC2, GAR1, MANEA, PRAC1, SPIN3, IRF8, WDR70, ULBP2, VPS37C, TAF1C, RAP1A, IFNGR2,
CLBA1, VIPAS39, DUT, KLHL21, EIF2AK2, PRCP, POLR2M, ZNF358, MRPL16, CD69, SNPH, TFIP11, FCGRT, ZSCAN26, SFXN2, ZNF551, ZNF77, HAUS5, APOBEC3F, GAB3, ANAPC15, SOX7, TDG, NSDHL, PGF,
UPK1A, FRMD4B, DNAH1, DHRS2, PIGZ, CD226, PLCL2, UNC5CL, ST6GALNAC6, ZNF518A, HCLS1, ZNF480, MEP1B, FOXL2NB, AOC1, PIGL, IKBKB, KCNJ14, SF3B2, ITGA4, PUM3, WDR41, BCAT2, C3orf38, TP53I11,
ALG10, MACROD1, FADS1, LARP6, S100A9, H2AC4, NFKBIA, ZNF627, TMEM41A, TTC39C, MVB12A, DOHH, ADGRE1, KIAA0753, DOLPP1, COL9A2, SLC35E2B, KCNK3, DDIAS, NAALADL2, IL4I1, CNTRL, CIDEB, CEACAM19, COASY,
SLC24A1, METTL8, HINT1, BRI3, TAB1, USF3, GEMIN2, ERFL, AAGAB, MFGE8, SNRPE, SEMA4A, RELL1, ALG11, ADGRF1, CUL9, BSPRY, EIF4E, ISY1-RAB43, CREB3L4, ZNF266, OXCT1, UBE2S, HLA-DQA1, RWDD1,
SUSD2, DHX37, AK2, TRDMT1, ZNF850, OAZ1, PTPRS, PPARGC1A, KLK3, ZNF467, ZNF675, ZNF654, ABCB6, ADGRG5, BCAR3, ALDH18A1, UPRT, CD79A, COX19, GUK1, GGPS1, SUCLG2, DPP7, NTPCR, SCNN1A,
TMEM216, ZNF425, TRIM14, TMEM242, RBM20, PIGC, CCDC9, LURAP1, ATF5, ZNF3, RELL2, TTI2, CRBN, PALM, DEF8, CHURC1, CBFA2T2, MOB3C, SLC12A9, IL2RB, DPH6, EXOSC9, ZNF717, NIT1, GP5,
RORC, CLDN4, KIF26A, SYNE3, CCT7, PCDHB8, EPHA1, CHEK1, RMDN1, MAGEA6, PELP1, AGPAT2, SPN, PIK3R5, VRK3, LINGO1, BLACAT1, MAP2K7, FER, MRPL43, SDC4, ZBED3, PRCC, USB1, FRMD8,
PCED1A, SP140L, TRIM13, METAP1D, ASZ1, H2BC15, TKFC, INSIG1, STK38L, EIF1, DMAC2, OR5B21, EID2, MRPL9, RNASEH1, SDF2, RRN3, ZNF320, GAL, TMEM70, ASAH2, MRM1, MGARP, PRSS3, P2RY10,
SRI, HES7, SCARF2, DGUOK, TMUB1, TNFAIP8, SEPTIN8, TMEM184C, PRXL2B, ADRA2C, MRRF, RAB11FIP5, POU2F2, LRP3, ZNF347, KRTDAP, NHSL1, LINC03040, BLOC1S3, YARS2, HOMER2, ATP8B2, DDX27, ZFP62, APCDD1L,
FBXO44, GLI1, PLEK, VPS45, C21orf91, NYAP1, IAPP, ANKRD54, HDAC2, TMEM9B, BOD1, MDFI, BTBD1, PSIP1, H2BC9, RBM45, HSPD1, PRPF3, MED21, FCRL1, NXPH3, EMG1, MZB1, TMEM151B, PIK3R2,
MAPK13, RPRD1B, APLN, ZNF547, REXO2, ESCO2, GABPA, FTSJ3, DDX60, EIF2B2, ACTA2, CLDN12, CLDND1, PRDX3, IQCH, TAPBP, CEP162, PDPK1, CLCC1, TBL3, SLC35E3, NIPAL1, TULP2, C1RL, ZNF578,
HOXD11, RBMX, HRH1, CEP83, GALNT14, KCTD2, KIF2C, MPZL1, ZNF665, ZNF230, GNB3, TAB2, AGBL2, CDAN1, SENP3, DRC9, ST6GAL1, RBMS3, RPL22, TRNP1, RPS11, MED29, ZNF318, NPRL3, TNFSF14,
TEF, PNO1, CAPN10, SOWAHD, MCRIP2, HBEGF, ZNF773, CLDN16, TLR6, HMGCR, ASRGL1, ZNF248, CSNK2A3, PRKAR1A, TPRN, ZNF595, PTPRH, GMEB2, CDK3, FGF19, H2AZ1, SELENOI, RPS4X, CCDC28B, ZNF367,
SLCO5A1, CBLN3, RPL18, ATAD3A, SDR42E1, DUOX1, ENSG00000260836, RNF122, NUP50, MIB1, CEP104, LSM1, ZNF614, NRG1, HSPB8, MPHOSPH6, SHFL, THRA, RAB11A, ZNF45, XYLT2, SMARCD3, GGNBP2, EVPL, MTFR1,
RAB15, VCF1, IKZF1, ZNF706, USP18, ZNF726, ZNF273, NOSIP, NKD2, AVIL, LSM3, NOS3, ENSG00000255730, KHDRBS3, RMC1, MTRNR2L8, ETFBKMT, RAP1GAP, PTPRC, DDIT3, CXADR, GIPR, RPS25, JMJD8, ENSG00000173366,
TAFAZZIN, MUSK, MAGEA12, CLCN2, NDUFS4, HBS1L, URGCP, RDH13, TMEM87A, PHKB, ZNF449, HEXB, WDR91, SMO, ZNF574, LYN, DBNL, UBE2G1, MYO18B, BSCL2, RAG1, UMAD1, POFUT2, GLRX5, MRPL14,
RECQL5, PRKX, TMEM258, LEPROTL1, MED17, PKN3, SLC38A10, IRF4, TYW5, TEX19, TTC31, RBL2, GPR161, INTS13, SNCA, ATP8B3, PPM1F, ATP10A, TMEM94, TMEM132A, SNX8, FBXL8, SUB1, FBXO27, FAN1,
RAB25, MYBL2, APOBEC3D, MED15, EVA1B, RXFP3, UPK3B, SMDT1, COA5, AZIN1, ELOB, UQCRFS1, RNASEK-C17orf49, WDR82, MPZL3, TFEB, TOR3A, LPAR2, ARMC1, FSTL3, ENSG00000258881, DDX60L, SECTM1, SPATC1, PLA2G1B,
PSME3IP1, AMMECR1, AMPD3, PGGT1B, MTERF1, GPR150, TSNARE1, RASGRP3, MAGI3, POLD3, MARCHF2, DAB2, EIF2B5, CCDC174, MXD4, TRAF6, PPP1CA, ZNF628, GCHFR, DDX47, ORC6, ZNF525, MNDA, NPW, IL17RB,
SH3RF3, ATF7IP2, INAVA, KLF16, IL21R, TMEM86B, FAM162A, SPCS1, LUZP1, TGFB1, ADAM28, PYCR2, TKT, PSMD5, FSIP2, CDKL3, UBXN2A, SLC3A1, TBC1D17, TMPRSS2, CERT1, LPAR3, GABPB1, MROH6, TRPV1,
GAS6, ABHD14A-ACY1, LSM14B, ANKRD13B, GALNTL6, STX4, ZNF83, CCRL2, C1orf52, SLC25A34, RNF139, SCO1, SIRT5, RNF145, HDAC4, GPR179, INKA2, FAM174A, AICDA, WHRN, NSMAF, UQCC2, SLC44A4, SPIRE2, EBP,
SYPL2, MYO3B, GTF2H2, NKX2-1, MSH5, ZBTB45, CIRBP, AFMID, RIN3, SEL1L3, ALG6, CNKSR1, NKIRAS2, PSMF1, VDR, GLI4, ZNF250, PARP16, IQCC, RPL27A, GRIPAP1, BCL11A, MED11, KRI1, ERAL1,
DKC1, SEC14L2, TNFSF12, FOXL2, SCFD1, KLF13, ASIC3, ZNHIT2, TXN2, PIP5K1B, TIFA, METTL9, DLX4, H2BC12L, NELFA, CARMIL2, TRIM52, TIRAP, DENND2D, CAPN1, OAS2, SDR39U1, KANK2, AP5Z1, DUSP2,
HMBS, FIRRM, CYB561A3, C1GALT1, CEPT1, ACSF3, CYB5B, TMEM265, ZNF738, KIF18A, PIDD1, SYVN1, TACR2, TBP, THAP5, SSR1, SNUPN, PIGT, BLOC1S6, TMEM69, C15orf61, TMEM170A, PAFAH1B2, CMPK1, C1R,
ZNF586, GPR162, TRIM26, FOXN2, JAK3, ZNF684, ZFTRAF1, NAA11, PPP1R8, PPM1K, PLEKHJ1, CCR7, ACADM, UBALD2, TENT4A, ZNF608, KREMEN1, FDXR, MXD1, SLC60A2, LRRC52, TP73, ARHGAP30, RTN4R, ANKS6,
DNAJB4, GALE, ZNF189, ETFRF1, HPS1, RSU1, TULP3, SLC4A11, ZBTB38, DNHD1, OAZ3, TOMM34, AASDHPPT, PEX7, TOM1, ABI1, DIPK2A, CACNB3, TFPT, LIMS3, DNAH3, GNL3L, ZNHIT6, SAE1, TMED3,
IL10, SLC16A1, LENEP, SEC61A1, RASSF5, SLC13A4, HDGF, CEP290, CSNK1G2, UTP4, CENPX, DCUN1D1, NUDT1, NDUFC2, CYP27A1, MTMR1, MSH4, ZNF573, ATP5F1C, VPS41, NMNAT1, PSMG4, PSMA3, ID4, TPD52,
POLR2G, CIROP, PLCXD2, FANCE, PFDN2, INTS12, PARP10, C18orf54, GEMIN8, CDPF1, COL7A1, CREBZF, C16orf46, DSN1, CHMP4B, CACNA1G, NUDCD1, TCF15, ICOSLG, CDCA7, S100A14, C8orf33, OTUD4, DYNLT1, TMEM138,
PPP1R3E, RPS4Y1, RGP1, YTHDC1, GATM, TRIM72, RTKN2, TOR1B, RHBDD1, SNHG32, FAM117A, PDLIM2, TMCO1, PCED1B, DVL2, H2AC14, NTHL1, ABRAXAS1, ASMTL, DGAT1, APOBEC3A, FAM120AOS, NDC80, LRRC61, RPL36,
EEF1AKMT2, SCUBE3, H2AC13, CLASRP, PLSCR4, LAT2, PGGHG, PARD6B, C2orf69, MS4A1, BUB3, CRYBG2, NENF, CCDC82, FIS1, POMZP3, CXCL5, CLDN15, HIBCH, ETV6, ZNF217, HMCES, MMP24OS, PSMA2, RYR3,
HNRNPH1, CLEC2D, XTBD1, KRT10, TNFRSF10C, ZXDA, GFER, HSD17B12, TOR2A, IRF6, SLC39A1, LYL1, AOC3, SNAP29, BET1L, WDR12, SYDE2, ATF7, NEU3, COL19A1, FAM76A, ZKSCAN5, SLC22A3, BROX, ECT2L,
RGS14, ZNF346, CDC7, CAAP1, TUFM, SAPCD2, GUCA1B, NKD1, TARS2, ORAI2, BCCIP, ATP5MC2, ESPN, STRN3, ACTMAP, WDR81, ZNF689, CCDC150, MRPS22, MEX3B, TNF, OARD1, SDHB, ZNF37A, NOC4L,
ACSM3, PWWP3A, SNX15, PIWIL1, C1orf115, HLA-DRA, M6PR, SYT5, ZNF764, RIPOR1, RNF187, SASS6, SLC6A11, P4HB, RPN1, TAS2R5, ZNF561, SPC24, PLEKHA2, RPS21, HS3ST6, USP1, NFYC, IL15, TSPAN31,
CKS2, NOL12, TMEM64, LEMD2, RNF111, NUCLEOLIN, MAP3K20, HLA-DMA, KCNK15, HPS6, CIITA, ZNF577, FREM2, ATP6V1B1, RPL15, UPK3BL1, CHTF18, CCDC116, TMEM50A, WFIKKN2, TSPAN1, BDNF, TRIM9, ZBTB3, RMI2,
JCAD, C14orf119, B3GALT6, SNAI1, HYCC1, NFE2, PDZD4, ASB7, PRDX1, SNAPIN, CYP26B1, REXO4, NANOS1, LMAN2, CDC42BPG, PODXL2, TCP1, CCR1, ENSG00000258311, EXOSC5, DPH2, TLK1, SLAMF7, POLR1C, THAP6,
PRPF40B, TRA2A, CTU1, CSF2RB, MNMIP1, HSBP1, RPL37A, IQANK1, SUMO3, POFUT1, UBE3A, TENT5A, EXOSC2, PRSS12, F5, GCNT4, PTMA, ATG101, EIF2D, MAPDA, SAP25, ARID5A, PPM1B, GOLGA8A, ARF5,
EPB41L4B, NUP37, DIRAS1, KIF15, IL15RA, P2RY6, COX6C, SBF1, RNF181, MESP1, KCTD14, PRR13, POU4F3, PGLS, CDCA5, KRABD5, KLHL23, IFI16, ELMO2, PRR22, SYNE4, GNE, MED19, RNF135, TRIM65,
SRPK2, CYP2S1, FAM107B, C12orf75, ZNF41, RUNX1, GALNS, IRS4, CLPTM1L, RELT, MDGA1, FBXL6, CFAP20, SLC8B1, ZNF771, PDE4D, NPR2, GTF2F1, CCDC28A, C1QTNF6, CXCL10, LPIN3, MED6, ACADS, FOXA3,
RNH1, MMADHC, KCNH6, PLEKHB2, OSBPL5, LILRB1, KCTD1, DMC1, TPO, SP140, AC253536.7, PIM3, SPATA18, CLNK, CBY1, LRIF1, PHETA1, CHAMP1, SUFU, SHISA3, CCR6, THRAP3, MYH7B, BECN1, DPYSL4,
ZNF232, DUSP22, OXSM, ENSG00000285304, CADM1, FPGT-TNNI3K, GRIP1, KLK4, MOK, SERPINB10, HNRNPK, AHNAK, DLD, ANKRD42, HLA-DPA1, CLIC1, KLHL8, BTLA, SACM1L, ORC1, FAM177A1, GTPBP6, THOC3, TRAPPC2L, EPS8L2,
TAX1BP3, ALDH3A2, LHFPL2, AIRIM, SGPL1, FAAP100, CPVL, CENPI, ODAPH, BTNL9, STAT2, DNAJC19, MRPL19, MTRNR2L1, SNRK, FEM1A, URI1, NDEL1, QTRT2, GRID1, CBX8, PES1, HOXA9, ZNF397, RTN4RL1,
MZT1, HEYL, SLC36A1, PKMYT1, MRFAP1L2, NPIPB5, GCH1, HOXC6, RAB36, HEXA, IGSF21, ZNF728, ZNF443, SLC29A3, ADCY7, GTSE1, SZRD1, HES4, ZNF93, ZNF383, SGSH, KDF1, ZNF436, TIPRL, ZSCAN12,
HDAC10, ANO2, IGF2, NFATC2IP, RASSF1, ADAMTSL4, RAD9A, MANF, ZNF749, EFNA1, RPL35A, ZNF692, TOP1, VPS52, TNFRSF10D, EXOG, MICU2, EIF3H, CCDC32, ABCE1, PTER, TMEM171, KLC1, FAM131A, ZC3H12A,
MFAP3, S100A4, ADPGK, FAM53C, AHR, NKX3-2, PTPN18, BAX, CD38, PPT1, CRABP2, ALKBH3, SEC22C, H2BC21, FRK, HYAL4, SPMIP1, DOK1, ASNSD1, MZT2A, MRPL10, HEBP2, STARD5, IL2RG, PDCD2L,
NIP7, FNTA, RPL28, PPP1R12C, NR5A2, TMBIM6, GTF3C5, BNIP1, DNAL4, DCPS, NDUFS1, SDF4, TMEM127, SYF2, PCDHB2, MYDGF, MCCC1, FKBP11, HAS1, HPS4, TMEM106C, TMEM123, ALPI, CD302, CHMP1A,
MPHOSPH8, OBSCN, EHBP1L1, TRMU, NDUFB2, NAV3, ATP8B4, FBXL15, PRX, IAH1, KMT5A, DYRK3, OSBPL7, TCF19, ZNF695, NLRP7, CHST9, PRPSAP1, MLX, SELPLG, FIGN, TAP2, ZNF90, TBL2, ARID4B,
LRATD1, RBMXL3, MTERF4, ITPK1, ITGAL, COQ10A, SLC39A7, RHBDD2, CEP85, CARD8, NOTUM, PMP22, FAM222A, ENSG00000249590, PSPC1, DGCR8, NQO2, CTNNA1, MACC1, RPIA, LAG3, PRPS2, FAAP20, IRF5, ERCC2,
DNAJB6, MSN, FAM110A, H2AC12, HLA-G, MTFR2, C9orf152, TMUB2, TBC1D8, RXRA, XYLB, GMCL1, ZNF215, SMTN, LIN28B, CMPK2, NDUFB9, SH2D3A, COQ8B, RCN1, TEX15, BNIP2, ZNF672, ZNF395, NUDCD2,
MBD4, ZNF780A, TXNL1, CBFB, JDP2, SLAMF1, ZNF814, C2orf81, ATG9B, GRWD1, CYP1B1, CILK1, MAD2L1, PXT1, ZNF716, MAP2K3, B4GALNT4, TEX261, LCA5, ZWINT, VBP1, EME2, NUDT14, RNF6, GNPDA1,
MKI67, RAB11FIP1, HDHD5, DIMT1, TOP3B, CHST6, CCNL2, AP1S2, DPCD, RPL3, DNASE2, MYBBP1A, CD63, MUC5B, JTB, MTMR9, TP53I13, IDH3A, TAF11, BEND3, DLX1, BICDL1, CCDC14, PPIA, MBP,
ENSG00000258674, CDH3, ZNF208, GCC1, ENSG00000249209, OASL, EGF, NDUFS8, MGAM2, ST6GALNAC4, CDK2AP2, CCM2L, ENOX1, ARHGAP33, PSMA4, CDR2, SCN4A, NPIPB3, NUTM2F, ZNF549, STAU2, LGALS1, SBDS, ATP5IF1, FRS3,
MPHOSPH10, NR4A2, PISD, BRF1, NR4A3, RALB, ARHGEF2, RCE1, XRCC3, XRCC1, GUSB, MELTF, ECHDC2, TMEM39B, LETM2, RTN4, TRIM58, RHOT1, EEF1D, GARRE1, ZNF605, ANKRD29, VGLL4, ISL2, NOP9,
HIST2H2AA4, HSD17B1, LCK, UCHL3, TMEM179B, CX3CL1, MYH14, RB1, FBXL3, GCLC, PPP3R1, TRAF1, SERF2, PINX1, CWC27, SLC35D4, COL11A2, POFUT4, WAS, H3-5, PRDM11, MTERF2, PNMA5, ARMH4, BRME1,
MTRFR, GLMP, ATXN7-1, TPGS2, NRGN, SCAND3, UBC, TAF15, TM9SF3, MOB2, AL157392.5

Targets supported by PAR-CLIP, pSILAC (41):
- AKR1A1 (aldo-keto reductase family 1 member A1)
- ATP6V0A1 (ATPase H+ transporting V0 subunit a1)
- CA12 (carbonic anhydrase 12)
- CENPV (centromere protein V)
- CHPF2 (chondroitin polymerizing factor 2)
- CMC1 (C-X9-C motif containing 1)
- COMMD9 (COMM domain containing 9)
- DCTPP1 (dCTP pyrophosphatase 1)
- DDX41 (DEAD-box helicase 41)
- DRG2 (developmentally regulated GTP binding protein 2)
- EMC6 (ER membrane protein complex subunit 6)
- GTPBP3 (GTP binding protein 3, mitochondrial)
- IMPDH2 (inosine monophosphate dehydrogenase 2)
- INTS11 (integrator complex subunit 11)
- IPO4 (importin 4)
- LPL (lipoprotein lipase)
- LSM6 (LSM6 homolog, U6 small nuclear RNA and mRNA degradation associated)
- LZIC (leucine zipper and CTNNBIP1 domain containing)
- MOB1B (MOB kinase activator 1B)
- MRPL47 (mitochondrial ribosomal protein L47)
- NAA40 (N-alpha-acetyltransferase 40, NatD catalytic subunit)
- NUDT19 (nudix hydrolase 19)
- NXN (nucleoredoxin)
- PDK1 (pyruvate dehydrogenase kinase 1)
- PIH1D1 (PIH1 domain containing 1)
- POLR2C (RNA polymerase II subunit C)
- POLR2H (RNA polymerase II, I and III subunit H)
- PRPS1 (phosphoribosyl pyrophosphate synthetase 1)
- PTCD1 (pentatricopeptide repeat domain 1)
- PYCR3 (pyrroline-5-carboxylate reductase 3)
- RDX (radixin)
- RRM2 (ribonucleotide reductase regulatory subunit M2)
- SEMG2 (semenogelin 2)
- SLC25A12 (solute carrier family 25 member 12)
- SLC25A19 (solute carrier family 25 member 19)
- SMARCA1 (SNF2 related chromatin remodeling ATPase 1)
- TAF9 (TATA-box binding protein associated factor 9)
- TIMM8A (translocase of inner mitochondrial membrane 8A)
- UBE2D2 (ubiquitin conjugating enzyme E2 D2)
- UTP15 (UTP15 small subunit processome component)
- VMA22 (vacuolar ATPase assembly factor VMA22)

Targets supported by PAR-CLIP, qCLASH (57):
- RBBP7 (RB binding protein 7, chromatin remodeling factor)
- CHAC1 (ChaC glutathione specific gamma-glutamylcyclotransferase 1)
- HLA-C (major histocompatibility complex, class I, C)
- RNF43 (ring finger protein 43)
- RUNX2 (RUNX family transcription factor 2)
- NFATC1 (nuclear factor of activated T cells 1)
- H4C4 (H4 clustered histone 4)
- SDK1 (sidekick cell adhesion molecule 1)
- ALDH1A3 (aldehyde dehydrogenase 1 family member A3)
- PCBP1 (poly(rC) binding protein 1)
- EPDR1 (ependymin related 1)
- MYG1 (MYG1 exonuclease)
- CEP250 (centrosomal protein 250)
- DYSF (dysferlin)
- RPL13A (ribosomal protein L13a)
- TRIM25 (tripartite motif containing 25)
- NAMPT (nicotinamide phosphoribosyltransferase)
- LIN52 (lin-52 DREAM MuvB core complex component)
- DAZAP2 (DAZ associated protein 2)
- ANKRD33B (ankyrin repeat domain 33B)
- POLE4 (DNA polymerase epsilon 4, accessory subunit)
- PTCH2 (patched 2)
- ZDHHC24 (zDHHC palmitoyltransferase 24)
- INTS6L (integrator complex subunit 6 like)
- RNF138 (ring finger protein 138)
- PNPLA2 (patatin like domain 2, triacylglycerol lipase)
- OTUB2 (OTU deubiquitinase, ubiquitin aldehyde binding 2)
- INAFM1 (InaF motif containing 1)
- PSMC4 (proteasome 26S subunit, ATPase 4)
- EDF1 (endothelial differentiation related factor 1)
- CCDC88C (coiled-coil and HOOK domain protein 88C)
- SPCS2 (signal peptidase complex subunit 2)
- BIRC5 (baculoviral IAP repeat containing 5)
- MED10 (mediator complex subunit 10)
- HGS (hepatocyte growth factor-regulated tyrosine kinase substrate)
- MGAT4B (alpha-1,3-mannosyl-glycoprotein 4-beta-N-acetylglucosaminyltransferase B)
- VPS4B (vacuolar protein sorting 4 homolog B)
- NTSR1 (neurotensin receptor 1)
- PGAM5 (PGAM family member 5, mitochondrial serine/threonine protein phosphatase)
- WNT7B (Wnt family member 7B)
- SH3GL1 (SH3 domain containing GRB2 like 1, endophilin A2)
- H4C3 (H4 clustered histone 3)
- POLL (DNA polymerase lambda)
- PSMC1 (proteasome 26S subunit, ATPase 1)
- SLC44A1 (solute carrier family 44 member 1)
- ZIC2 (Zic family zinc finger 2)
- MT1E (metallothionein 1E)
- ZNF138 (zinc finger protein 138)
- TTC14 (tetratricopeptide repeat domain 14)
- LOC128125822 (uncharacterized LOC128125822)
- ZNF92 (zinc finger protein 92)
- FXN (frataxin)
- MTCH2 (mitochondrial carrier 2)
- CTNNBL1 (catenin beta like 1)
- EXPH5 (exophilin 5)
- FOXE1 (forkhead box E1)
- GSTP1 (glutathione S-transferase pi 1)

Targets supported by pSILAC (58):
ACP3 AK6 ARFIP2 ATAD3B BGLAP CAPG CARHSP1 CCDC134 CHMP3 COX7B DCD DDX10 EIF2B3 EIF4A2 ENSG00000111780 ENSG00000267561 F2 GGCT GPATCH4 GYS2 HGH1 IFIT5 KYAT3 LRRC40 LSG1
MPG MRPS17 MRPS24 MTFP1 MTRR NOP14 NOP53 NSMCE4A NUBP2 NUP35 NVL ORC4 OXNAD1 PITHD1 PMF1-BGLAP POLR2L POLR3B PSMD9 PTGES3L PTGES3L-AARSD1 RAB38 RBM34 RIOK2 RPP38 SDAD1
SEC11A SEPTIN4 TAF9BP2 TRMT1 UBA3 VAMP1 VPS51 WDR4

Targets supported by pSILAC, qCLASH (1):
GSR

Targets supported by qCLASH (65):
- LEF1 (lymphoid enhancer binding factor 1)
- HS6ST3 (heparan sulfate 6-O-sulfotransferase 3)
- HAUS8 (HAUS augmin like complex subunit 8)
- ADAMTS3 (ADAM metallopeptidase with thrombospondin type 1 motif 3)
- NUP88 (nucleoporin 88)
- TPI1 (triosephosphate isomerase 1)
- HNF1B (HNF1 homeobox B)
- C2orf72 (chromosome 2 open reading frame 72)
- TRNAU1AP (tRNA selenocysteine 1 associated protein 1)
- MAPK8IP1 (mitogen-activated protein kinase 8 interacting protein 1)
- MCOLN1 (mucolipin TRP cation channel 1)
- EIF3I (eukaryotic translation initiation factor 3 subunit I)
- SRGAP2B (SLIT-ROBO Rho GTPase activating protein 2B)
- PRELID1 (PRELI domain containing 1)
- POLR3C (RNA polymerase III subunit C)
- SNX6 (sorting nexin 6)
- UBQLN1 (ubiquilin 1)
- H4C16 (H4 histone 16)
- HHIPL1 (HHIP like 1)
- ZCCHC4 (zinc finger CCHC-type containing 4)
- THSD7A (thrombospondin type 1 domain containing 7A)
- ENSG00000262660
- TUBA3C (tubulin alpha 3c)
- COBL (cordon-bleu WH2 repeat protein)
- RBM41 (RNA binding motif protein 41)
- RPL19 (ribosomal protein L19)
- RGPD6 (RANBP2 like and GRIP domain containing 6)
- RPLP1 (ribosomal protein lateral stalk subunit P1)
- IL31RA (interleukin 31 receptor A)
- HCN4 (hyperpolarization activated cyclic nucleotide gated potassium channel 4)
- SELENOS (selenoprotein S)
- QRFPR (pyroglutamylated RFamide peptide receptor)
- TCEA1 (transcription elongation factor A1)
- ADAP2 (ArfGAP with dual PH domains 2)
- ENSG00000287725
- NDUFA11 (NADH:ubiquinone oxidoreductase subunit A11)
- TMSB4X (thymosin beta 4 X-linked)
- POLR2J2-UPK3BL1 (POLR2J2-UPK3BL1 readthrough)
- RARS1 (arginyl-tRNA synthetase 1)
- PATE2 (prostate and testis expressed 2)
- ENSG00000255663
- FTL (ferritin light chain)
- ACTR6 (actin related protein 6)
- RPS3 (ribosomal protein S3)
- MRPS11 (mitochondrial ribosomal protein S11)
- H2AC20 (H2A clustered histone 20)
- SET (SET nuclear proto-oncogene)
- MED27 (mediator complex subunit 27)
- OR5AS1 (olfactory receptor family 5 subfamily AS member 1)
- ZNG1B (Zn regulated GTPase metalloprotein activator 1B)
- AC132217.2
- ZNF681 (zinc finger protein 681)
- COX6A1 (cytochrome c oxidase subunit 6A1)
- YWHAQ (tyrosine 3-monooxygenase/tryptophan 5-monooxygenase activation protein theta)
- OR6K2 (olfactory receptor family 6 subfamily K member 2)
- DOK7 (docking protein 7)
- ATP5F1E (ATP synthase F1 subunit epsilon)
- GOLGA6L9 (golgin A6 family like 9)
- ENSG00000289517
- SLCO3A1 (solute carrier organic anion transporter family member 3A1)
- RPL41 (ribosomal protein L41)
- XKR5 (XK related 5)
- PAX8 (paired box 8)
- H1-4 (H1.4 linker histone, cluster member)
- ATP5F1B (ATP synthase F1 subunit beta)

microRNA: hsa-let-7b-5p
